# ZNF652 (zinc finger protein 652)

Organism: Homo sapiens
Source: ChEA3 tissue library, liver
Content: genes co-expressed with the factor in samples of this tissue

Co-expressed genes (300):
ZNF70, ZNF26, ZNF527, PCDHB1, TRIM72, CNR2, ZNF66, LLNLF-187D8.1, MTHFD2P1, SCRG1, GPR85, GPATCH2, CACNA1D, CACNA1A, DCUN1D3, PPM1N, GCM1, LMO3, EFR3B, MYOG, RPGRIP1, ADRB1, SCUBE1, ZDHHC15, RP11-43P5.1,
PCNX2, ZNF268, BLTP3A, HMGN1P14, CTD-2062F14.2, CD3G, RNASEH2B, LRRC37A, BCDIN3D, RPS3AP46, RP11-93O17.2, SYT14, DNAJB5P1, RPS2P45, EYA1, FAM110D, GDPGP1, UBTFL9, CELF5, CSF2RA, ZNF100, ZNF284, PARD6B, CPEB1, DCLRE1C,
ZNF688, RP5-994D16.11, CDKL1, PPIL6, RP11-358L22.2, HNRNPA1P54, ELAVL3, GRIA4, GRAMD4P3, TRO, PGBD4, EMX2, RP11-350G24.2, GDAP2, FAM76A, ZNF333, ALG14, RP11-113I24.1, SENP2, RP11-820K3.2, GBP1P1, ADCY9, TNRC6B, MYO3B, SERAC1,
AC091493.1, KIAA1210, ZNF546, FGF8, RP5-928E24.4, RAD54L2, FBXL17, RP11-701H24.9, RAD52, RP11-503N18.5, HINT3, SUZ12P1, WNT3, RP11-112L18.1, RP11-154D6.2, TOX4, NEK8, SFI1, NOP58, DPP6, CDC5L, CDC42SE1, GABBR2, OR7E148P, RPL23A,
NOP56, RP11-354K4.1, CHST5, USF1, TIAL1, KAT7, MSX1, KLLN, AC083899.1, CSKMT, MIR9-1HG, SPATA17, EXPH5, CEP83, CNKSR2, SLC30A7, RPL3, RP11-455G16.1, SMARCC2, SRGAP1, MALRD1, ZNF638, ZSWIM1, TRIML2, RPL7AP64,
MAB21L1, AC004386.4, C19orf44, ADNP, CCR4, SLC25A48, RSRC1, RP11-451G4.2, ZNF397, CYCSP35, SLC26A4, RBM14-RBM4, KB-1980E6.2, STAG2, RP11-435I10.5, IL5RA, RAD17P1, FAM110B, HTATSF1P1, TBR1, TAF1D, SNHG32, SAG, PHB2, INTS6,
AC003002.6, PHC3, CTC1, TNFRSF13C, CBLIF, AC008686.1, BAG4, BROX, MTND5P19, ATXN3, OR7E55P, RP11-537I16.2, GSG1, PDGFA, UBTFL11, RP11-111M22.2, ZNF506, RIPPLY3, DAAM1, MAGED4, RP11-308D16.1, CD47, PATJ, PPIAL4G, SLC60A2P1,
SCAND3, UBAP2, SYCP3, ZBTB8B, ARHGAP44, ZNF280B, TRIM41, RP11-420K10.1, CYP2T3P, SHOX, RP11-540D14.8, FKBP9P1, EIF4A2, ZBTB20, GRM3, RBMX, UST, LCLAT1, CRB1, NMD3, ZNF440, TIMM50, SNHG33, C10orf67, ERCC4,
FAM234B, FSD2, WDR36, SLU7, ZNF320, RP11-529H22.1, CCAR1, LRRTM4, MS4A2, RP11-54I5.1, CDH7, RANBP1, PIGX, TNFSF13B, DPPA4, DDX43P1, LNP1, PIAS2, KLHL30, GNL3, GYG2P1, RP5-1106H14.1, RP11-584P21.4, RP3-425C14.7, RP11-346J10.3,
TMEM107, RP11-344N17.6, CCNL1, MTND1P8, AP3B2, FRS2, EIF1AXP2, ERHP1, ZRSR2, RBMXL3, KIN, FAF2P1, TPTE2P2, RP11-451O18.1, KXD1, SAMD12, CTD-2554C21.1, ZNF566, MAST4, KCNJ13, NAALADL2, H4C16, KCNMB1, AC009506.2, KIF3B,
DDX39B, KLHL33, ASB3, RP11-185O21.1, MMACHC, RHD, CFAP157, NXPE1, RP5-1121H13.1, ZNF814, ATP5PBP7, AC104297.1, MTCYBP15, H4C2, KB-1592A4.16, SRGAP2B, MAPK6P4, ZNF264, FGF18, RPL9P16, NHLRC2, NOVA1, PSG2, NUDT19P5, KCNJ3,
KRTAP5-4, DBX1, RNASEH1, SUMO2P6, PARP15, RAD51C, SULT1B1, C4orf36, RP11-146N23.1, AAK1, FABP2, SAMD13, RP11-708H21.1, THAP6, ABC7-42418200C9.1, ZSCAN23, DKC1, TMEM212, ZNF285, ODF2L, NEDD4, ANKRD13D, MRPL37P1, GPALPP1, OR2A13P
